Organism: Homo sapiens
Source: Enrichr library lncHUB lncRNA Co-Expression
Set type: genes whose expression correlates most with the named gene across public RNA-seq samples
Resource: https://amp.pharm.mssm.edu/lnchub/

Genes (100):
- ACADS (acyl-CoA dehydrogenase short chain)
- AIFM1 (apoptosis inducing factor mitochondria associated 1)
- ALKBH7 (alkB homolog 7, RNA demethylase)
- ANAPC15 (anaphase promoting complex subunit 15)
- ARSL (arylsulfatase L)
- ATP5F1C (ATP synthase F1 subunit gamma)
- ATP5F1D (ATP synthase F1 subunit delta)
- ATP5IF1 (ATP synthase inhibitory factor subunit 1)
- ATP5MC1 (ATP synthase membrane subunit c locus 1)
- ATP5MC3 (ATP synthase membrane subunit c locus 3)
- ATP5MK (ATP synthase membrane subunit k)
- ATP5PO (ATP synthase peripheral stalk subunit OSCP)
- BOLA3 (bolA family member 3)
- C12orf43 (chromosome 12 open reading frame 43)
- CCDC142 (coiled-coil domain containing 142)
- CD79B (CD79b molecule)
- CISD1 (CDGSH iron sulfur domain 1)
- CLYBL (citramalyl-CoA lyase)
- COA3 (cytochrome c oxidase assembly factor 3)
- COMMD1 (copper metabolism domain containing 1)
- COQ9 (coenzyme Q9)
- COX14 (cytochrome c oxidase assembly factor COX14)
- COX4I1 (cytochrome c oxidase subunit 4I1)
- COX5A (cytochrome c oxidase subunit 5A)
- COX5B (cytochrome c oxidase subunit 5B)
- COX6A1 (cytochrome c oxidase subunit 6A1)
- COX7A2L (cytochrome c oxidase subunit 7A2 like)
- COX7B (cytochrome c oxidase subunit 7B)
- COX7C (cytochrome c oxidase subunit 7C)
- COX8A (cytochrome c oxidase subunit 8A)
- DHRS4 (dehydrogenase/reductase 4)
- DHRS4L2 (dehydrogenase/reductase 4 like 2)
- DNPH1 (2'-deoxynucleoside 5'-phosphate N-hydrolase 1)
- ENDOG (endonuclease G)
- ESRRA (estrogen related receptor alpha)
- FAHD1 (FAH domain containing oxaloacetate decarboxylase 1)
- HINT1 (histidine triad nucleotide binding protein 1)
- HNF1A (HNF1 homeobox A)
- KGD4 (alpha-ketoglutarate dehydrogenase subunit 4)
- LGALSL (galectin like)
- MCRIP2 (MAPK regulated corepressor interacting protein 2)
- MICOS13 (mitochondrial contact site and cristae organizing system subunit 13)
- MMAB (metabolism of cobalamin associated B)
- MPST (mercaptopyruvate sulfurtransferase)
- MRPL1 (mitochondrial ribosomal protein L1)
- MRPL12 (mitochondrial ribosomal protein L12)
- MRPL16 (mitochondrial ribosomal protein L16)
- MRPL22 (mitochondrial ribosomal protein L22)
- MRPL23 (mitochondrial ribosomal protein L23)
- MRPL34 (mitochondrial ribosomal protein L34)
- MRPL41 (mitochondrial ribosomal protein L41)
- MRPL53 (mitochondrial ribosomal protein L53)
- MRPL54 (mitochondrial ribosomal protein L54)
- MRPL57 (mitochondrial ribosomal protein L57)
- MRPS24 (mitochondrial ribosomal protein S24)
- MRPS9 (mitochondrial ribosomal protein S9)
- MTFP1 (mitochondrial fission process 1)
- NDUFA1 (NADH:ubiquinone oxidoreductase subunit A1)
- NDUFA11 (NADH:ubiquinone oxidoreductase subunit A11)
- NDUFA12 (NADH:ubiquinone oxidoreductase subunit A12)
- NDUFA2 (NADH:ubiquinone oxidoreductase subunit A2)
- NDUFA6 (NADH:ubiquinone oxidoreductase subunit A6)
- NDUFA8 (NADH:ubiquinone oxidoreductase subunit A8)
- NDUFA9 (NADH:ubiquinone oxidoreductase subunit A9)
- NDUFB1 (NADH:ubiquinone oxidoreductase subunit B1)
- NDUFB10 (NADH:ubiquinone oxidoreductase subunit B10)
- NDUFB8 (NADH:ubiquinone oxidoreductase subunit B8)
- NDUFC1 (NADH:ubiquinone oxidoreductase subunit C1)
- NFU1 (NFU1 iron-sulfur cluster scaffold)
- NUDT22 (nudix hydrolase 22)
- PCBD1 (pterin-4 alpha-carbinolamine dehydratase 1)
- PDHA1 (pyruvate dehydrogenase E1 subunit alpha 1)
- PLEKHJ1 (pleckstrin homology domain containing J1)
- PRADC1 (protease associated domain containing 1)
- PRDX5 (peroxiredoxin 5)
- PTGES2 (prostaglandin E synthase 2)
- RPP25L (ribonuclease P/MRP subunit p25 like)
- SDHAF4 (succinate dehydrogenase complex assembly factor 4)
- SF3B5 (splicing factor 3b subunit 5)
- SFXN4 (sideroflexin 4)
- SHLD1 (shieldin complex subunit 1)
- SLC37A4 (solute carrier family 37 member 4)
- SMIM26 (small integral membrane protein 26)
- SPATA24 (spermatogenesis associated 24)
- STAP2 (signal transducing adaptor family member 2)
- SUCLG1 (succinate-CoA ligase GDP/ADP-forming subunit alpha)
- TEN1 (TEN1 subunit of CST complex)
- THAP4 (THAP domain containing 4)
- TIMM8B (translocase of inner mitochondrial membrane 8 homolog B)
- TMEM126A (transmembrane protein 126A)
- TMEM141 (transmembrane protein 141)
- TRAPPC2L (trafficking protein particle complex subunit 2L)
- TRAPPC4 (trafficking protein particle complex subunit 4)
- TRPT1 (tRNA phosphotransferase 1)
- UQCR10 (ubiquinol-cytochrome c reductase, complex III subunit X)
- UQCR11 (ubiquinol-cytochrome c reductase, complex III subunit XI)
- UQCRC1 (ubiquinol-cytochrome c reductase core protein 1)
- UQCRQ (ubiquinol-cytochrome c reductase complex III subunit VII)
- URGCP-MRPS24 (URGCP-MRPS24 readthrough)
- ZNF511 (zinc finger protein 511)

Gene set: LGALSL-DT
